# Brugada syndrome 2

Organism: Xenopus tropicalis
Source: Alliance of Genome Resources disease annotations
Evidence codes: IEA electronic annotation

A Brugada syndrome that has material basis in heterozygous mutation in the GPD1L gene on chromosome 3p22.

Associated genes (1):
- gpd1l (glycerol-3-phosphate dehydrogenase 1 like): implicated via orthology, IEA based on GPD1L (Hsa)

Identifier: DOID:0110219
Synonyms: BRGDA2; GPD1L-RELATED CONDITION
Parent terms: is a Brugada syndrome
